Organism: Homo sapiens
Source: Enrichr library Virus-Host PPI P-HIPSTer 2020
Set type: human proteins that interact, or are predicted to interact, with a virus or viral protein
Resource: http://phipster.org/

Genes (33):
- ALB (albumin)
- NPM1 (nucleophosmin 1)
- YWHAQ (tyrosine 3-monooxygenase/tryptophan 5-monooxygenase activation protein theta)
- CUL3 (cullin 3)
- MSN (moesin)
- ACTN4 (actinin alpha 4)
- SF3A1 (splicing factor 3a subunit 1)
- ATM (ATM serine/threonine kinase)
- BAG3 (BAG cochaperone 3)
- CTNNB1 (catenin beta 1)
- EGFR (epidermal growth factor receptor)
- VCP (valosin containing protein)
- EZR (ezrin)
- APP (amyloid beta precursor protein)
- GRB2 (growth factor receptor bound protein 2)
- HSPA4 (heat shock protein family A (Hsp70) member 4)
- CD8A (CD8 subunit alpha)
- RAD23B (RAD23 nucleotide excision repair protein B)
- CDK2 (cyclin dependent kinase 2)
- HBM (hemoglobin subunit mu)
- SKP1 (S-phase kinase associated protein 1)
- DHX9 (DExH-box helicase 9)
- ATP1B1 (ATPase Na+/K+ transporting subunit beta 1)
- STAT3 (signal transducer and activator of transcription 3)
- RBL2 (RB transcriptional corepressor like 2)
- SUMO2 (small ubiquitin like modifier 2)
- PEX3 (peroxisomal biogenesis factor 3)
- TP53 (tumor protein p53)
- ESR1 (estrogen receptor 1)
- RB1 (RB transcriptional corepressor 1)
- UBC (ubiquitin C)
- CUL1 (cullin 1)
- BRCA1 (BRCA1 DNA repair associated)

Gene set: Enterovirus A 3D
